med17
Homo sapiens, Harmonizome dataset GeneRIF Biological Term Annotations

mediator complex subunit 17. The activation of gene transcription is a multistep process that is triggered by factors that recognize transcriptional enhancer sites in DNA. These factors work with co-activators to direct transcriptional initiation by the RNA polymerase II apparatus. The protein encoded by this gene is a subunit of the CRSP (cofactor required for SP1 activation) complex, which, along with TFIID, is required for efficient activation by SP1. This protein is also a component of other multisubunit complexes e.g. thyroid hormone receptor-(TR-) associated proteins which interact with TR and facilitate TR function on DNA templates in conjunction with initiation factors and cofactors. [provided by RefSeq, Jul 2008] (NCBI Entrez Gene Database, 9440)

Set type: biological term
Association: gene-biological term associations from literature-supported statements describing functions of genes
Measurement: association by literature curation

Genes (2):
- MED1 (mediator complex subunit 1)
- MED17 (mediator complex subunit 17)
